meiotic spindle
Caenorhabditis elegans, Gene Ontology annotations

A spindle that forms as part of meiosis. Several proteins, such as budding yeast Spo21p, fission yeast Spo2 and Spo13, and C. elegans mei-1, localize specifically to the meiotic spindle and are absent from the mitotic spindle.

Identifier: GO:0072687
Parent terms: is a spindle
Child terms with annotated genes: meiotic spindle pole (3); meiotic spindle midzone (1)
Aspect: cellular component
Evidence codes: EXP inferred from experiment; IDA direct assay; ISS sequence or structural similarity

Genes annotated directly (7):
- ska-1 (SKA complex subunit 1): located in, ISS
- mei-1 (Meiotic spindle formation protein mei-1): located in, IDA PMID:8027178
- tac-1 (Transforming acid coiled-coil-containing protein 1): located in, EXP PMID:17666432
- zyg-9 (Zygote defective protein 9): located in, EXP PMID:17666432; IDA PMID:9606208
- sep-1 (Separin homolog sep-1): located in, IDA PMID:21878498
- zyg-8 (Serine/threonine-protein kinase zyg-8): located in, EXP PMID:17666432
- tpxl-1 (TPX2 domain-containing protein): located in, IDA PMID:16054030

Complexes and other annotated entities (2):
- Zyg-9/Tac-1 complex: located in, EXP PMID:17666432
- Zyg-8/Tac-1 complex: located in, EXP PMID:17666432

Further genes annotated to more specific terms (3):
rec-8, csc-1, klp-7
